Disease: leukodystrophy and cerebellar atrophy
Species: Danio rerio
Database: Alliance of Genome Resources disease annotations
Description: A leukodystrophy characterized by neurodevelopmental defects, leukodystrophy, and cerebellar atrophy that has material basis in homozygous or compound heterozygous mutation in the LSM7 gene on chromosome 19p13.
Identifier: DOID:0070800
Synonyms: LDCA
Parent terms: is a autosomal recessive disease; is a leukodystrophy; is a cerebellar disease; is a Neurodevelopmental Disorders
Evidence codes: IEA electronic annotation

Associated genes (1):
- lsm7 (LSM7 homolog, U6 small nuclear RNA and mRNA degradation associated): implicated via orthology, IEA based on LSM7 (Hsa)
